# Regulation of mRNA Processing (GO:0050684)

Organism: Homo sapiens
Source: Enrichr library GO Biological Process 2026
Set type: genes annotated to a Gene Ontology biological process
Resource: http://www.geneontology.org/

Genes (47):
- ACIN1 (apoptotic chromatin condensation inducer 1)
- AHCYL1 (adenosylhomocysteinase like 1)
- ALKBH5 (alkB homolog 5, RNA demethylase)
- CCNL1 (cyclin L1)
- CCNL2 (cyclin L2)
- CDK11A (cyclin dependent kinase 11A)
- CDK11B (cyclin dependent kinase 11B)
- CDK9 (cyclin dependent kinase 9)
- CLP1 (cleavage factor polyribonucleotide kinase subunit 1)
- CPEB1 (cytoplasmic polyadenylation element binding protein 1)
- CSTF1 (cleavage stimulation factor subunit 1)
- CSTF2 (cleavage stimulation factor subunit 2)
- CSTF3 (cleavage stimulation factor subunit 3)
- CWC22 (CWC22 spliceosome associated protein)
- DHX9 (DExH-box helicase 9)
- H1-2 (H1.2 linker histone, cluster member)
- H1-3 (H1.3 linker histone, cluster member)
- HDAC7 (histone deacetylase 7)
- HNRNPK (heterogeneous nuclear ribonucleoprotein K)
- IWS1 (interacts with SUPT6H, CTD assembly factor 1)
- JMJD6 (jumonji domain containing 6, arginine demethylase and lysine hydroxylase)
- KAT8 (lysine acetyltransferase 8)
- LARP7 (La ribonucleoprotein 7, transcriptional regulator)
- MAGOH (mago homolog, exon junction complex subunit)
- METTL16 (methyltransferase 16, RNA N6-adenosine)
- NCBP1 (nuclear cap binding protein subunit 1)
- PCF11 (PCF11 cleavage and polyadenylation factor subunit)
- PNN (pinin, desmosome associated protein)
- PTCD2 (pentatricopeptide repeat domain 2)
- QKI (QKI, KH domain containing RNA binding)
- RBM20 (RNA binding motif protein 20)
- RBM23 (RNA binding motif protein 23)
- RBM39 (RNA binding motif protein 39)
- RBM8A (RNA binding motif protein 8A)
- RNPS1 (RNA binding protein with serine rich domain 1)
- SAP18 (Sin3A associated protein 18)
- SAP30BP (SAP30 binding protein)
- SON (SON DNA and RNA binding protein)
- SRPK1 (SRSF protein kinase 1)
- SRPK2 (SRSF protein kinase 2)
- SRPK3 (SRSF protein kinase 3)
- SRRM1 (serine and arginine repetitive matrix 1)
- SRSF10 (serine and arginine rich splicing factor 10)
- SRSF3 (serine and arginine rich splicing factor 3)
- TIA1 (TIA1 cytotoxic granule associated RNA binding protein)
- YTHDC1 (YTH N6-methyladenosine RNA binding protein C1)
- ZFP36L1 (ZFP36 like 1 zinc finger CCCH-type)
